Organism: Caenorhabditis elegans
Source: WormEnrichr library GO Molecular Function AutoRIF Predicted zscore
Set type: genes predicted for the term from their co-expression with genes already linked to it

Genes (200):
aagr-2 acl-7 aco-2 acs-1 aex-1 alh-8 alx-1 ampd-1 asp-5 asp-6 atn-1 B0303.11 bar-1 bas-1 bcat-1 bre-3 C01B10.3 C05D12.3 C05D2.8 C12D12.1 C18B2.5 C18H9.6 C23H3.2 C31H5.6 C32F10.8
C39D10.7 C49A9.2 catp-7 cdap-2 cdk-12 cept-1 cest-32 cest-4 clec-160 clh-1 cnt-1 copb-1 copd-1 copg-1 cpt-2 ctps-1 ctsa-1.1 ctsa-2 ctsa-3.1 dars-1 dct-6 dlat-1 drh-2 ears-1 eat-6
eelo-2 eif-2alpha elo-3 erm-1 F07A11.4 F10G7.9 F13D2.1 F19C7.2 F25B5.3 F35C11.4 F35E12.10 F40F8.5 F53C11.1 F53C11.5 F54D5.3 F55H12.3 F56F10.1 far-2 far-6 fat-2 fat-3 fce-1 fshr-1 gdh-1 gldc-1
gpdh-3 gsy-1 gtl-1 H34I24.2 hmt-1 hpo-34 hrg-11.2 hrg-11.3 hrg-11.4 hsp-1 hsp-6 htrl-1 hum-1 hxk-2 hyl-2 ifb-1 ifo-1 imph-1 ipgm-1 irg-7 itr-1 itx-1 K09E9.1 kars-1 kcc-1
kdin-1 klf-1 klp-4 kola-2 kola-3 kola-4 kola-5 lbp-2 lec-1 lec-5 lec-8 lip-1 lys-8 mars-1 math-26 mbl-1 mccc-1 mma-1 mrpl-45 mrps-30 nas-11 ndg-4 nep-17 nep-22 nex-3
nhr-27 nrf-6 nuo-5 ogdh-1 pcp-3 pes-7 pfas-1 pgm-2 pgp-11 pgp-3 pitr-1 pld-1 pmt-1 pmt-2 pod-2 pph-5 ppk-3 pqn-22 pqn-92 ptpn-22 ptr-21 ptr-24 pxn-1 R07C12.2 R09H10.5
rop-1 rpl-4 rpl-5 rpl-6 rpl-7 rpl-9 rps-4 scav-2 scyl-1 sec-23 sec-24.1 sma-4 smp-2 spl-1 sptl-1 srdh-1 T02C5.1 T19D12.6 T21C9.6 T25G12.6 tars-1 tat-1 tdo-2 tkt-1 tomm-70
tpi-1 trak-1 tre-2 trpp-8 try-14 tsg-101 tsn-1 ugt-22 unc-11 unc-116 vha-6 wars-1 Y102A11A.3 Y105C5B.15 Y32F6A.5 Y37D8A.2 Y37E3.17 Y39A1A.22 Y42H9AR.1 Y43C5A.2 Y47G6A.5 Y54F10AM.8 Y69A2AR.18 Y87G2A.13 ZK121.2

Gene set: aminopeptidase activity (GO:0004177)
